GO term: transcription termination site sequence-specific DNA binding
Species: Sus scrofa
Database: Gene Ontology annotations
Description: Binding to a sequence of DNA that promotes termination by RNA polymerase. The transcribed region might be described as a gene, cistron, or operon.
Identifier: GO:0001147
Parent terms: is a transcription cis-regulatory region binding
Aspect: molecular function
Evidence codes: IBA biological aspect of ancestor; IEA electronic annotation

Genes annotated directly (2):
- SETX (senataxin): enables, IBA; IEA
- XRN2 (5'-3' exoribonuclease 2): enables, IEA
